Compound: PROROXAN HYDROCHLORIDE
Species: Homo sapiens
Database: DGIdb

Targets (7):
- IDH1 (isocitrate dehydrogenase (NADP(+)) 1): DTC
- PLK1 (polo like kinase 1): DTC
- NFE2L2 (NFE2 like bZIP transcription factor 2): DTC
- TAAR1 (trace amine associated receptor 1): DTC
- EHMT2 (euchromatic histone lysine methyltransferase 2): DTC
- ALDH1A1 (aldehyde dehydrogenase 1 family member A1): DTC
- KDM4E (lysine demethylase 4E): DTC
